# p3 portion of the substantia nigra pars compacta

Organism: Mus musculus (genes given as human orthologs)
Source: Harmonizome dataset Allen Brain Atlas Adult Mouse Brain Tissue Gene Expression Profiles
Set type: tissue
Association: gene-tissue associations by differential expression of gene across tissues
Measurement: gene expression by in situ hybridization

High expression (155):
CFTR, YTHDF3, SLC6A3, PITX2, LIX1, EFCAB5, NTSR1, DENND1B, UGT1A4, ISL2, KCND3, LDOC1, KLHL1, CPXM2, F2R, GUCY2C, ANXA1, VASH2, CASQ1, LGALS3, TMPRSS3, OR5A1, RHCG, RABGAP1L, SP1,
TOR1AIP2, FOXA1, CHRNB3, TMEM132C, DDC, YDJC, TBXAS1, ALDH1A1, F13B, OR4K1, KRT16, KCNS3, RGR, LRRC3B, IGSF10, RETREG1, CLIC6, P2RX3, ZSWIM5, XCR1, NTN1, GXYLT1, ASB9, ATG7, BEND5,
GPR158, ICAM4, CABYR, ALDH1L1, EDN3, TTC23L, FAM184A, SLC6A16, BPIFB3, KCNH6, LBH, SHD, FABP5, SPATS2L, BLOC1S6, DCLRE1B, OSBPL11, MMP1, EN1, MUC20, SPACA1, GABRP, PMS1, LAIR1, VWCE,
CD200R1, C1orf174, RAB8A, KRCC1, PPA2, PUF60, TMOD2, NUP155, FGF3, TIMP2, GET3, CEP192, RGS1, CEP41, ARMCX3, GARRE1, SLC10A1, TESMIN, CYP2F1, P2RY10, CHRM5, DCAF10, RNASE4, COLGALT2, ZNF618,
FGF21, G3BP2, TOR1B, IL31RA, FCRL5, SKIDA1, COPG1, CLCF1, CTNNA1, SPEM1, IQCJ, PBX3, IL10, ITGB6, CST3, HYCC1, HS6ST2, NTMT1, ALPG, SV2A, LENG1, DRD2, SDHAF2, TIPRL, BTF3L4,
CAVIN3, PHOSPHO2, RET, TSLIG3C, GOLT1B, FCHSD1, MIEF2, AP2S1, BORA, YWHAQ, APBA1, DHRS7C, SRFBP1, HACL1, ARHGAP24, TBL3, DHX57, RBM12, RBM17, CLSTN3, CFAP251, MYL6B, ART4, ITPRIPL1, BLM,
LYZL4, MAGI3, ACTL7B, FANK1, UMPS

Low expression (229):
PCGF5, C8G, EXD1, ARL11, IRF4, AGXT2, DTL, PLAC8L1, LCN6, C4orf17, SGO1, COBLL1, RNF7, SYCP3, C11orf91, GMPPB, SMARCA4, LOC100505767, SHOC1, SLX4IP, GML, SLC35E4, SPATA22, KRT82, UMODL1,
TRPV2, AMBP, LAPTM4B, RNF41, SHC4, ZNF800, OMD, DPP3, SPTB, DNAH11, FARP1, FRAS1, XKR8, H2BC18, AOC3, ZNF606, GRAP, PIGW, NPVF, CRACR2A, TRIM8, TFAP2B, ADTRP, SYNDIG1, OR5I1,
FOXD4, SLURP1, TRMT61A, TTC9B, CIMAP1A, ZCCHC3, TM2D2, ZNF341, TBL1X, MS4A13, CHP2, ZNF652, GSTM1, LRP2, RAB3D, ADRA1A, LSMEM1, MYBPC1, GDPD5, MTRFR, C19orf67, MYBPH, HAL, POLH, H1-3,
AKAP14, TMEM190, TMEM217, OTC, CEP152, B3GNT7, SMURF2, CPB1, TNFSF8, MED22, COL27A1, ZNF473, TESK1, TBC1D30, ERMAP, CA1, CBR4, PCDHA13, TSPYL5, FSIP1, COL5A3, TMEM160, ATP10B, MRO, RNASEH1,
PCLAF, WSCD2, EFHC1, IFT54, SLC11A1, LOC100129924, TMED6, TNFAIP8, KLHL41, NME8, CTRB2, LRRN4, LOC102288414, DUSP18, ELAPOR2, SKA1, ZDHHC21, PLPPR1, RNF19B, STRC, FSTL4, OIP5, CEP20, SOCS3, GIPR,
PRADC1, FIBCD1, BTNL2, SAPCD2, MARVELD3, NPM3, OSBPL1A, CABLES1, SH2D4A, CCDC80, ZNF274, UBE2E1, CABCOCO1, CORO2B, BRD9, KDM5C, MUSK, NEK8, GMEB2, CHM, MPP7, DYNC2I1, RWDD3, NINL, NOTUM,
FZD10, NEB, DHX32, CEP55, CHST14, FAM180A, MAGEB5, CAPG, ZNF729, DENND4C, ATP5MC1, APOBR, ZIC3, ZNF667, ABCD2, CCDC121, GPSM3, SRSF7, AGRP, PGBDF, SS18, CEP57, RNF20, NMNAT1, GCM2,
VRK1, SEPHS2, TRAF4, TRIO, ADAMTS12, CNEP1R1, ACADM, OLFM4, NDUFAF8, PTPN20, CMTM2, ZNF799, PSMD8, CDK6, RALGAPB, CD72, CYP2C18, EMC10, B3GNT2, ABCG8, UTRN, OAS2, SLC46A1, R3HDM4, OR5AR1,
CSNK1G3, FGF4, ZNF771, BHLHE40, TMEM41A, TFF3, DPP8, SLCO6A1, CRIM1, HIVEP3, NFAM1, NPB, DUSP4, NOD2, WDR64, EXOC5, LYRM9, HGS, PCP2, ALOXE3, ANGPTL4, KCP, MAPK15, SELENBP1, POLI,
HECW1, VPS45, AMIGO3, TMEM74
